adenine phosphoribosyltransferase deficiency
Xenopus tropicalis, Alliance of Genome Resources disease annotations

A purine-pyrimidine metaobolic disorder characterized by the formation 2,8-dihydroxyadenine stones and renal failure secondary to intratubular crystalline precipitation and has material basis in homozygous or compound heterozygous mutation in the gene encoding adenine phosphoribosyltransferase (APRT) on chromosome 16q24.

Identifier: DOID:0060350
Synonyms: 2,8-Dihydroxyadenine Urolithiasis; 2,8-Dihydroxyadeninuria; APRTD; APRT Deficiency; APRT-RELATED CONDITION; APRT-RELATED DISORDERS
Parent terms: is a autosomal recessive disease; is a urolithiasis; is a purine-pyrimidine metabolic disorder
Evidence codes: IEA electronic annotation

Associated genes (1):
- aprt (adenine phosphoribosyltransferase): implicated via orthology, IEA based on APRT (Hsa), Aprt (Mmu)
